# DNA replication initiation (GO:0006270)

Organism: Caenorhabditis elegans
Source: WormEnrichr library GO Biological Process AutoRIF Predicted zscore
Set type: genes predicted for the term from their co-expression with genes already linked to it

Genes (200):
acin-1, adr-1, ani-1, apc-1, aspm-1, attf-2, B0205.1, bath-9, bltp-2, bmk-1, brc-1, brf-1, bub-3, C13F10.6, C35E7.5, C39B5.2, C50B6.3, capg-1, cash-1, ccep-97, cdc-5L, cdl-1, cec-5, ced-4, ced-9,
ceh-86, chd-1, chdp-1, chk-1, citk-1, citk-2, clsp-1, crn-1, ctf-4, ctr-9, cya-1, cyb-1, cyk-4, D2030.8, dcr-1, ddx-15, dnc-1, dnsn-1, dpy-26, drsh-1, dscc-1, dsh-2, EEED8.15, efl-1, ekl-4,
emb-5, epg-6, evl-14, F12F6.1, F13A7.14, F19F10.11, F44F1.6, F53H1.4, F54D5.5, F59E12.9, fbxc-51, fcd-2, gei-6, gon-4, gsox-1, hasp-1, hcf-1, hcp-1, hcp-4, hcp-6, hda-3, hel-1, him-1, him-10, hlh-2,
hrpf-2, hsr-9, htz-1, icp-1, inx-2, inx-3, isw-1, jhdm-1, K04G7.1, kbp-2, kle-2, knl-1, knl-2, knl-3, let-418, let-502, lex-1, lig-1, lin-35, lin-53, lin-54, lin-65, lsd-1, mcm-10, mcm-3,
mcm-4, mcm-7, mes-3, mes-4, mis-12, mix-1, mog-1, mrg-1, mtr-4, ndc-80, nova-1, npp-10, npp-21, npp-3, npp-4, npp-5, npp-8, nrd-1, nrde-3, nucl-1, orc-4, panl-3, pbrm-1, pcmd-1, phf-10,
pig-1, plk-1, pola-1, pole-1, pri-1, R05G6.4, rad-54.L2, rae-1, rcq-5, rfc-3, rgr-1, rha-1, rif-1.1, sas-4, sas-6, scc-1, scc-3, sdc-1, set-1, set-21, sex-1, sftb-1, sftb-2, sgo-1, sin-3,
skp-1, smc-3, smc-4, smc-5, smgl-2, smrd-1, snfc-5, snpc-4, spdl-1, spr-5, spt-16, spt-5, stip-1, sup-17, swsn-2.2, swsn-4, swsn-6, swsn-7, swsn-9, syf-3, sys-1, T04H1.5, T05H10.4, T07F10.3, T07F8.4,
T20F5.6, tag-65, tam-1, tebp-1, teg-4, thoc-2, tim-1, top-1, top-2, tres-1, trr-1, ubr-5, unc-59, ung-1, usp-48, vrk-1, wapl-1, wrm-1, xnp-1, Y42H9AR.4, Y4C6B.1, zen-4, ZK1053.4, ztf-18, ztf-8
